Organism: Xenopus tropicalis
Source: Alliance of Genome Resources disease annotations
Evidence codes: IEA electronic annotation

Associated genes (1):
- esrrg (estrogen related receptor gamma): implicated via orthology, IEA based on ESRRG (Hsa)

Disease: congenital nonprogressive movement disorder with ataxia and eye movement abnormalities
A syndrome characterized by infantile hypotonia, delayed walking with an ataxic or unsteady gait, speech articulation difficulties, and ptosis, strabismus, or gaze palsies that has material basis in heterozygous mutation in the ESRRG gene on chromosome 1q41.
Identifier: DOID:0070790
Synonyms: CONMAE
Parent terms: is a autosomal dominant disease; is a syndrome
